Relations of Homo sapiens BCL2L1 in MSigDB transcription factor motif sets, through Pathway Commons

BCL2L1 has its expression controlled by AR; ELK1; ETS1; GABPA; GABPB1; GABPB2; GATA1; GATA3; KAT2B; LEF1; MIF; MYOD1; POU2F1; PTF1A; RFX1; SOX9; SP1; STAT5A [PMID 8617294, 10679091, 15498775, 23103841, 23275004]; TCF3; YY1; ZBTB14; ZEB1; ZIC3.